Organism: Homo sapiens
Source: Rat Genome Database disease ontology annotations
Evidence codes: IAGP association of genotype and phenotype

Genes annotated directly (1):
- PLCE1 (phospholipase C epsilon 1): IAGP from ClinVar; IAGP from OMIM; IAGP from ClinVar PMID:16199547; 7 more

Disease: nephrotic syndrome type 3
A familial nephrotic syndrome characterized by early childhood onset, steroid restance and diffuse mesangial sclerosis in most patients that has material basis in homozygous or compound heterozygous mutation in the PLCE1 gene on chromosome 10q23.
Identifier: DOID:0080382
Synonyms: early-onset nephrotic syndrome type 3; NPHS3; PLCE1-related condition
Parent terms: is a autosomal recessive disease; is a familial nephrotic syndrome
